ichthyosis vulgaris
Mus musculus, Alliance of Genome Resources disease annotations

An ichthyosis that has material basis in heterozygous mutation in the filaggrin gene (FLG) on chromosome 1q21 and is characterized by dead skin cells accumulate in thick, dry scales on your skin's surface.

Identifier: DOID:1702
Synonyms: ichthyosis simplex; ichthyosis simplices
Parent terms: is a autosomal dominant disease; is a ichthyosis; is a Genetic Skin Diseases
Evidence codes: TAS traceable author statement

Associated genes (1):
- Lbr (lamin B receptor): implicated, TAS (Lbr<ic-J>) PMID:17403717
